cellular oxidant detoxification
Homo sapiens, miEAA, miRPathDB GO Biological process mature

microRNAs (3):
hsa-miR-17-3p, hsa-miR-153-3p, hsa-miR-200c-3p
